Organism: Drosophila melanogaster
Source: Gene Ontology annotations
Aspect: molecular function
Evidence codes: IBA biological aspect of ancestor; IDA direct assay; IMP mutant phenotype; IPI physical interaction

Genes annotated directly (12):
- trr (trithorax-related): enables, IDA PMID:29069077
- Pbp45 (PSEA-binding protein 45kD): contributes to, IDA PMID:18547530
- Trf (TBP-related factor): contributes to, IPI with Brf PMID:17170711
- EcR (Ecdysone receptor): enables, IMP PMID:22628309
- usp (ultraspiracle): enables, IMP PMID:22628309
- NC2beta (Negative Cofactor 2beta): enables, IDA PMID:11062130
- Pbp49 (PSEA-binding protein 49kD): contributes to, IDA PMID:18547530; IBA
- Trl (Trithorax-like): enables, IMP PMID:9878427
- NC2alpha (Negative Cofactor 2alpha): enables, IDA PMID:11062130; IBA
- Trf2 (TATA box binding protein-related factor 2): enables, IDA PMID:24958592
- Hr38 (Hormone receptor-like in 38): enables, IMP PMID:22628309
- Brf (Brf RNA polymerase III subunit): contributes to, IPI with Trf PMID:17170711

Further genes annotated to more specific terms (5):
Dref, M1BP, TAF1B, Taf2, TfIIA-L

GO term: core promoter sequence-specific DNA binding
Binding to a sequence of DNA that is part of a core promoter region. The core promoter is composed of the transcription start site and binding sites for the RNA polymerase and the basal transcription machinery. The transcribed region might be described as a gene, cistron, or operon.
Identifier: GO:0001046
Parent terms: is a transcription cis-regulatory region binding
Child terms with annotated genes: RNA polymerase II core promoter sequence-specific DNA binding (5); RNA polymerase I core promoter sequence-specific DNA binding (1)
